Organism: Schizosaccharomyces pombe
Source: PomBase single-locus phenotype annotations

Genes whose perturbation gives this phenotype (1):
- reb1: reb1-W460R,L485P (amino_acid_mutation, Not assayed or wild type, Other) PMID:27035982

Phenotype: abnormal termination of RNA polymerase I transcription
A cell phenotype observed in the vegetative growth phase of the life cycle in which the termination of RNA transcription RNA polymerase I from a DNA template is abnormal.
Identifier: FYPO:0005981
Synonyms: abnormal RNA polymerase I transcription termination; abnormal termination of RNA polymerase I transcription during vegetative growth; abnormal transcription termination from Pol I promoter; abnormal transcription termination from RNA polymerase I promoter
Parent terms: is a abnormal transcription termination
